# Formation of apoptosome

Organism: Rattus norvegicus
Source: Reactome, Enrichment Map gene sets
Note: members projected from human orthologs

Genes (11):
- Casp9 (caspase 9)
- Apaf1 (apoptotic peptidase activating factor 1)
- Xiap (X-linked inhibitor of apoptosis)
- Cycs (cytochrome c, somatic)
- Cycsl2 (cytochrome c, somatic like 2)
- Mapk3 (mitogen activated protein kinase 3)
- Mapk1 (mitogen activated protein kinase 1)
- Diablol1 (diablo, IAP-binding mitochondrial protein like 1)
- Cycsl3 (cytochrome c, somatic like 3)
- Aven (apoptosis and caspase activation inhibitor)
- Apip (APAF1 interacting protein)

Identifier: 10184309
